# SNU-685

Organism: Homo sapiens
Source: Enrichr library DepMap CRISPR GeneDependency CellLines 2023
Set type: genes whose CRISPR knockout reduces the fitness of a cancer cell line
Resource: https://depmap.org/

Genes (325):
PTK2, TAFAZZIN, ATP5MG, NAV1, MRPS15, ELF2, F2R, QRICH1, PRKAR2A, MXRA7, AMY2A, PTBP1, COX5B, LMNB1, NFRKB, H3-5, GTF3C6, BRCA1, MEX3A, HCN2, DET1, RNASEH2A, LRRC37A2, UNC50, YTHDF2,
OR6C6, CDIN1, TMEM167A, RHOA, SLX4, DNAI7, CCDC137, SOCS3, NPB, KIF14, GPR132, TACC3, WDR73, CKS2, ANAPC7, APEX2, FANCM, ELMO2, ALX3, H2AC25, ACHE, SAMD4B, DRG1, UCHL5, CTDNEP1,
DLX1, HAPLN2, UBE2Z, ABHD17A, MRPS35, BAZ1B, SPTSSA, GOLGA8R, MRPS7, SETX, FERMT2, ARPP19, RNF123, CIRSR, ASPM, SERF2, XRCC1, SCG5, CLK2, SPAG5, STXBP3, MED15, ANKRD52, MRPL17, TAF4,
ATP23, NUP35, CEPT1, NACA2, ASNSD1, METTL1, ZFC3H1, APC, REV3L, MRPS27, RCOR1, ISCA1, VEZT, LCMT1, ENPP7, GPI, TRIM47, LGALS9B, SLC39A1, AURKAIP1, AP3S1, TIPARP, CERS2, MIB1, TRIO,
NDUFAF3, BRI3, OSCP1, CTAGE9, UQCR11, C19orf25, RNF40, UTP14A, PPP1CC, ATP5MC1, PRDM10, CNOT9, RSAD1, LYRM2, VAPA, ILK, SDHAF1, TGFBR1, H2AC7, ACTR1B, ANAPC13, MIOS, SEPTIN2, ITGB5, H3C4,
SMARCA4, GLRX5, DHX30, PKN2, HSD17B12, RNF25, SMAD7, RAB6A, COP1, ARHGAP27, TFPT, CHCHD3, INTS14, FIS1, ARID2, ZBTB38, H3C1, WWTR1, EMC1, TLCD3B, YAP1, RHOF, DPY30, HNRNPF, MAP1LC3B,
DICER1, ARPC2, GOLGA6D, THRAP3, PTTG1, MED19, SPECC1L, ISYNA1, VCL, EAF1, SIRT7, NME2, METTL17, UBE2V1, TWF1, KIAA1143, MAP3K6, CEP131, DUXA, UBA6, NFATC2IP, TMEM216, MRPS26, ACSL3, METTL15,
SLC25A10, ICE2, BTAF1, BCAR1, AARS2, CEBPA, CENPX, OST4, HYI, H3-3B, DHX35, VPS4A, IFITM2, RRAGA, SIX1, MRE11, MYBL2, TBX2, CYB5R4, FKBP1A, TPRKB, ZW10, DNAJC13, UBE2S, MEAF6,
HK2, TUSC2, ASH2L, STRIP1, TXNDC9, ITGAV, PPP6R3, VTI1B, POLR3D, MRPS25, PDCD5, TOR1AIP2, SPCS1, RAPGEF1, PFKP, TXNRD1, EEFSEC, RTRAF, PBX2, SSH1, THOC6, CHD8, HSBP1, KRAS, SMG8,
MIDN, KDSR, SLC39A10, VPS29, MZF1, TEDC2, BRAT1, KRTAP5-1, RICTOR, PIN4, STK11, RMI2, MLX, CASC3, CPOX, ARID4B, RPP25L, RANBP1, RPRD1B, SLC25A38, PCNX3, SINHCAF, KDM8, OR7G2, NAGLU,
RIC8A, GMEB1, AKIRIN1, ZNF217, AP1G1, FAM89B, TLN1, KMT5B, BRCA2, XRCC2, TNPO1, ZNF322, GOLT1B, NDE1, H1-2, PSTK, KIFBP, PRAMEF18, MGAT1, JMJD6, UBE3D, TNS3, LGALS7B, ENO1, PGAP6,
RNF168, SNAP29, HNRNPUL2, NCKAP1, YEATS2, STRC, DNAJC19, OLA1, LIN7C, GNA13, RNASEH2C, SH3BP5L, RAB7A, DOLK, TUBE1, ORC3, KLHL7, CYB5B, VDAC2, PALB2, SEPSECS, TBC1D10C, ADAT3, MAST2, PRKRIP1,
MED7, ZACN, MICOS10, PDS5A, SHLD2, STK40, GTF2I, MEIOC, NDUFV1, KAT2A, TRMT61A, TAF13, CACNB3, CPAMD8, ASCC3, SLC25A41, RTTN, TSEN34, SOWAHC, SCYL1, SETDB1, MRPS28, ERAL1, ZNF143, C2orf68
